# enhanced S-cone syndrome 2

Organism: Xenopus tropicalis
Source: Alliance of Genome Resources disease annotations
Evidence codes: IEA electronic annotation

A retinal disease that is characterized by an increased number of cones in the retina, primarily those expressing S-cone opsins that has material basis in compound heterozygous and homozygous mutation in the NRL gene on chromosome 14q11.

Associated genes (1):
- nrl (neural retina leucine zipper): implicated via orthology, IEA based on NRL (Hsa)

Identifier: DOID:0061232
Synonyms: ESCS2
Parent terms: is a enhanced S-cone syndrome
